# TG(14:1(9Z)/20:2n6/20:5(5Z,8Z,11Z,14Z,17Z))

Organism: Homo sapiens
Source: Harmonizome dataset HMDB Metabolites of Enzymes
Set type: metabolite
Association: protein-metabolite associations by manual literature curation
Measurement: association by literature curation

Genes (34):
- APOA1 (apolipoprotein A1)
- APOA4 (apolipoprotein A4)
- APOA5 (apolipoprotein A5)
- APOB (apolipoprotein B)
- APOC3 (apolipoprotein C3)
- APOE (apolipoprotein E)
- CD36 (CD36 molecule (CD36 blood group))
- CEL (carboxyl ester lipase)
- CES1 (carboxylesterase 1)
- CETP (cholesteryl ester transfer protein)
- CPT1A (carnitine palmitoyltransferase 1A)
- CPT1B (carnitine palmitoyltransferase 1B)
- CPT2 (carnitine palmitoyltransferase 2)
- DGAT1 (diacylglycerol O-acyltransferase 1)
- DGAT2 (diacylglycerol O-acyltransferase 2)
- LIPA (lipase A, lysosomal acid type)
- LIPC (lipase C, hepatic type)
- LIPE (lipase E, hormone sensitive type)
- LIPF (lipase F, gastric type)
- LIPG (lipase G, endothelial type)
- LPL (lipoprotein lipase)
- MGLL (monoglyceride lipase)
- MOGAT1 (monoacylglycerol O-acyltransferase 1)
- MOGAT2 (monoacylglycerol O-acyltransferase 2)
- MOGAT3 (monoacylglycerol O-acyltransferase 3)
- MTTP (microsomal triglyceride transfer protein)
- P4HB (prolyl 4-hydroxylase subunit beta)
- PLB1 (phospholipase B1)
- PNLIP (pancreatic lipase)
- PNLIPRP1 (pancreatic lipase related protein 1)
- PNLIPRP2 (pancreatic lipase related protein 2 (gene/pseudogene))
- PNPLA3 (patatin like domain 3, 1-acylglycerol-3-phosphate O-acyltransferase)
- PNPLA4 (patatin like domain 4, phospholipase and triacylglycerol lipase)
- SLC27A1 (solute carrier family 27 member 1)

Link: http://www.hmdb.ca/metabolites/HMDB48134
